Compound: WAY-301248
Species: Homo sapiens
Database: Probes & Drugs

Targets (4):
- RORC (RAR related orphan receptor C): biochemical pActivity 4.45
- PTPN11 (protein tyrosine phosphatase non-receptor type 11): biochemical pActivity 5.45
- HPGD (15-hydroxyprostaglandin dehydrogenase): biochemical pActivity 4.8
- LMNA (lamin A/C): biochemical pActivity 5.0
